Organism: Homo sapiens
Source: Harmonizome dataset HMDB Metabolites of Enzymes
Set type: metabolite
Association: protein-metabolite associations by manual literature curation
Measurement: association by literature curation

Genes (120):
ARHGEF2, GMIP, DGKI, PDZD8, PLCB2, ARAF, SGMS1, PLCH2, CHN2, PLCE1, PRKCB, DGKH, STAC2, CHPT1, PLCG1, PNPLA3, MOGAT1, PRKD2, DGKB, AGK, DGKA, MOGAT3, PNLIP, MOGAT2, PNPLA4,
CDS2, PRKCQ, RASGRP4, CIT, DGKQ, PLPP2, ARHGAP29, TRPC7, PRKCE, RAPGEF2, PNLIPRP1, CDC42BPA, PITPNM1, VAV3, DGKE, PLCZ1, ROCK1, PCYT1A, ROCK2, VAV2, RASSF1, ARHGAP45, PRKD3, PLCH1, RASSF5,
GAL3ST1, PLCG2, AWAT2, TRPC3, PGS1, DAGLA, PRKCA, SNTG1, MYO9A, ARHGEF28, PLCD3, PLCD1, LIPF, DAGLB, CDC42BPB, UNC13C, KSR2, LIPE, DGAT2, PRKCI, PRKCZ, PLCD4, DGKG, PNLIPRP2, RACGAP1,
RASGRP3, PLEKHM1P1, SGMS2, DGAT1, VAV1, PLEKHM3, LIPG, UNC13B, CDIPT, CDC42BPG, PRKD1, CDS1, PNLIPRP3, TNS2, PRKCD, PRKCG, DGKZ, PLPP3, PLCB3, LIPC, PLEKHM1, UNC13A, TRPC6, PLCB1, AWAT1,
AKAP13, PRKCH, DGKD, STAC3, RASGRP1, CEL, RAF1, RASGRP2, STAC, MYO9B, DGAT2L6, PLCB4, DGKK, PNPLA2, BRAF, LPL, CHN1, PLPP1, DEF8, KSR1

Gene set: DG(18:3(9Z,12Z,15Z)/22:2(13Z,16Z)/0:0)
Link: http://www.hmdb.ca/metabolites/HMDB07320
